cellular response to angiotensin
Sus scrofa, Gene Ontology annotations

Any process that results in a change in state or activity of a cell (in terms of movement, secretion, enzyme production, gene expression, etc.) as a result of an angiotensin stimulus. Angiotensin is any of three physiologically active peptides (angiotensin II, III, or IV) processed from angiotensinogen.

Identifier: GO:1904385
Parent terms: is a cellular response to peptide hormone stimulus; is a response to angiotensin
Child terms with annotated genes: angiotensin-activated signaling pathway (9)
Aspect: biological process
Evidence codes: IEA electronic annotation

Genes annotated directly (2):
- NFKB1 (nuclear factor kappa B subunit 1): involved in, IEA
- RELA (RELA proto-oncogene, NF-kB subunit): involved in, IEA

Further genes annotated to more specific terms (9):
PLA2G2A AGTR1 AGT AGTRAP MAS1 AGTR2 CAMK2A SRC ACE
